SKES1
Homo sapiens, Harmonizome dataset CCLE Cell Line Gene CNV Profiles

disease: sarcoma (anaplastic osteosarcoma or Ewings sarcoma) (Cell Line Ontology, CLO_0009036)

Set type: cell line
Association: gene-cell line associations by copy number variation of gene across cell lines
Measurement: copy number variation by microarray

High copy number (552):
PGM5-AS1, PGM5, EP300, ZFAND5, VWF, SMARCA2, MIR7-1, HNRNPK, QNG1, RMI1, GKAP1, LOC440173, CTSL3P, GAS1, LOC494127, LINC02872, LOC100506834, CTSL, SLC28A3, CTSLP8, SPATA31E1, LOC392364, SPATA31C2, CDK20, DAPK1,
EXOC6B, CDC14B, ANXA1, TNFSF8, KRT85, HPSE2, MIGA2, DOLPP1, CRAT, SH3GLB2, PTPA, IER5L, GPR107, FNBP1, PTGES, C9orf78, TOR1A, TOR1B, SYT1, LOC286238, NXNL2, MIR4289, SPIN1, NTRK2, ERP44,
SMC2, LOC441455, PRXL2C, FAM194C, KIF27, TNFSF15, EXOSC2, PRDM12, TOMM20, RBM34, SNORA14B, C9orf50, ASB6, NTMT1, LINC00963, DOLK, NUP188, GLE1, DYNC2I2, ODF2, SLC27A4, MIR4672, SPTAN1, AK1, SET,
ZER1, ST6GALNAC6, ZDHHC12, PKN3, LOC100506100, URM1, PHYHD1, LRRC8A, CERCAM, SPOUT1, ENDOG, MIR219B, TBC1D13, MIR219A2, LINC02913, LOC100272217, ASS1, NCS1, OR13C4, OR13F1, OR13C8, OR13C3, PRRX2, STAM, TRUB2,
COQ4, OR13D1, LOC286367, NIPSNAP3A, OR13C9, NIPSNAP3B, BBLN, LCN2, CIZ1, TAL2, FKTN, SLC35D2, HSD17B3, LOC158434, ZNF367, INVS, LINC00092, LOC158435, GOLGA2, SWI5, DNM1, MIR199B, MIR3154, LMX1B, MIR2861,
MIR3960, CDK9, ENG, FPGS, PTRH1, CFAP157, MIR3911, TOR2A, TTC16, SH2D3C, SCAI, PPP6C, RABEPK, MIR181B2, MIR181A2, MIR181A2HG, GOLGA1, OLFML2A, FUBP3, NR6A1, ZBTB34, ZBTB43, ST6GALNAC4, PIP5KL1, KYAT1,
LPAR1, MUSK, SLC25A25-AS1, PTGES2-DT, PTGES2, SNORA65, RPL12, ZNF79, LRSAM1, PSMB7, LOC100129034, FSD1L, IPPK, BICD2, ANKRD19P, LOC100128361, NEK6, NIBAN2, MED27, UCK1, RAPGEF1, NRON, MVB12B, MAPKAP1, TMEM245,
FRRS1L, EPB41L4B, STXBP1, NR5A1, ADGRD2, PLPP7, POMT1, PRRC2B, SNORD62B, SNORD62A, SECISBP2, CKS2, MIR3153, SHC3, SEMA4D, ARPC5L, WDR38, RPL35, ERCC6L2-AS1, FGD3, ZNF484, UNQ6494, GADD45G, DPM2, LOC100507346,
MIR23B, MIR24-1, MIR3074, MIR27B, ABCA1, EEIG1, OR13C5, NAIF1, SLC2A8, GARNL3, CARD19, SLC25A25, NINJ1, SUSD3, ANGPTL2, SETX, NTNG2, LHX2, VCX2, HSPA5, AIF1L, FAM78A, FIBCD1, QRFP, LAMC3,
RALGPS1, ERCC6L2, MIR2278, MIR601, CRB2, OR1L6, OR5C1, OR1K1, OR13C2, ATP13A2, MFAP2, RABGAP1, GPR21, STRBP, MIR600, MIR600HG, ZBTB26, ZBTB6, RC3H2, SNORD90, PDCL, RAP2C, FHL1, SLC9A6, MMGT1,
PABIR2, MIR651, VCX, MIR4767, GAPVD1, AOPEP, FBP2, FBP1, FANCC, BARX1, NUTM2F, ZNF169, PTPDC1, HS6ST2-AS1, MBNL3, STK26, OR13H1, IGSF1, MIR504, FGF13-AS1, FGF13, LDOC1, ADGRG4, MAP7D3, CDR1,
LINC00632, SOX3, F9, SRD5A1P1, RTL8C, RTL8B, SMIM10, MIR424, MIR542, MIR450A1, MIR450A2, MIR450B, MIR503HG, MOSPD1, PABIR3, MIR503, PHF6, HPRT1, CCDC160, MIR19B2, MIR106A, MIR363, MIR92A2, MIR20B, MIR18B,
GPR101, LINC00892, CD40LG, ARHGEF6, MIR934, ABL1, PNPLA4, NUP214, ROR2, INTS6L, NOS1AP, PID1, MIRLET7D, MIRLET7F1, MIRLET7A1, LINC02603, LOC100132077, PLAC1, LINC00629, MAGEC2, GPC4, USP26, TFDP3, FRMD7, SPANXD,
CXorf66, MIR505, ZIC3, MIR320D2, SPANXN1, SMIM10L2A, ZNF75D, SMIM10L2B, RTL8A, ETDB, VGLL1, HTATSF1, BRS3, DENND1A, SPANXC, MAGEC3, SPANXN4, SPANXB1, FIRRE, GPC3, MAGEC1, UBE2NL, SLITRK4, SPANXN2, ZNF449,
CT55, RBMX, SNORD61, CT45A6, PUDP, SLC71A2, STS, SPANXN3, ATP11C, TPRXL, CT45A2, HS6ST2, MCF2, CT45A5, SAGE1, USP20, CT45A3, CT45A1, SLC44A1, FMR1, FMR1-AS1, FMR1NB, MIR2114, MAMLD1, CROCC,
MIR548I4, EOLA1-DT, IDS, EOLA2-DT, SLITRK2, MIR888, MIR891B, MIR891A, MIR890, MIR892A, MIR892B, MTM1, MIR514A1, MTMR1, EOLA1, MAGEA11, EOLA2, MIR510, SYK, CD99L2, HMGB3, MIR4330, NUDC, KDF1, TMEM185A,
MIR506, MIR507, MIR508, MIR509-3, MIR509-2, MIR509-1, AFF2, VMA21, GPR50, PRRG3, FATE1, CNGA2, ARID1A, MIR452, GABRE, MAGEA4, TENT5B, TRNP1, INTS4, MIR514B, MIR105-2, MIR767, MIR105-1, CCNQ, DUSP9,
SLC6A8, PNCK, MAGEA5P, MIR1976, RPS6KA1, BGN, MAGEA12, MAGEA3, CSAG1, MAGEA6, CETN2, PNMA3, PNMA5, SLC9A1, MAGEA10, LOC100533997, OPN1MW, OPN1MW2, RPA2, HMGN2, ABCD1, BCAP31, SSR4, IDH3G, PLXNB3,
SRPK3, MAGEA8, PDZD4, L1CAM, GABRQ, MIR3202-1, HCFC1, MIR3202-2, TMEM187, ATP2B3, MIR718, IRAK1, E2F7, RENBP, NAA10, PASD1, NSDHL, CCDC59, OPN1LW, TEX28, TKTL1, FAM76A, SCARNA1, STX12, PPP1R8,
DHDDS, IFI6, LIN28A, AVPR2, HAUS7, MECP2, PTAFR, ZDHHC17, CSRP2, ARHGAP4, MAGEA1, ZNF275, ZFP92, PDIK1L, LDLRAP1, FAM110D, ZNF593, CD52, SLC30A2, TRIM63, EXTL1, SH3BGRL3, UBXN11, CRYBG2, MAN1C1,
RNU11, CNKSR1, CATSPER4, CEP85, TMLHE, SELENON, LOC646471, MTFR1L, AUNIP, PAQR7, MIR617, GABRA3, GMEB1, METTL25, SMPDL3B, THEMIS2, FGR, XKR8, RUNX3, ZNF683, MIR3917, STMN1, BRCC3, MTCP1, CMC4,
FUNDC2, PAFAH2, TREX2, SNORA44, SNORD99, SNHG12, SNORA16A, SNORA61, RAB42, RAB39B, CLIC2, BBS10, OSBPL8, DNAJC8, FAM3A, RPL10, SNORA70, ZNF185, MACO1, LIN7A, MIR618, TAF12, MYF6, MYF5, YTHDF2,
HTR1D, LOC100190940

Low copy number (390):
SPMAP1, MIR4727, SNORA21, CWC25, FBXO47, LRRC37A11P, PIP4K2B, PSMB3, KIF11, LASP1NB, DUSP19, GCSH, PGAP3, GSDMB, PPP1R1B, ARL5C, ZPBP2, TCAP, CACNB1, STARD3, PNMT, RPL19, STAC2, NEUROD2, MED1,
MIEN1, MIR4728, CDK12, DHX8, ETV4, CFAP97D1, DUSP3, SOST, NAGS, TMEM101, GPR179, MRPL45, MPP3, FAM215A, MPP2, PPY, CD300LG, ITGA2B, LSM12, G6PC3, HDAC5, MIR4726, MIR4734, PCGF2, RPL23,
MLLT6, LOC100131347, CISD3, MIR4720, GAN, LRRC3C, ORMDL3, GSDMA, CSF3, GJD3, PSMD3, IGFBP4, NR1D1, RARA, CDC6, WIPF2, RAPGEFL1, HACE1, HNF1B, CENPN, CMC2, ATMIN, EIF1, GAST, HAP1,
KRT35, KRT32, KRT19, KRT15, KRT13, KRT36, KRT17, KRT42P, KRT14, FKBP10, KRT16, JUP, P3H4, THRA, KRT9, NT5C3B, KLHL10, NKIRAS2, DNAJC7, CNP, ODAD4, KLHL11, ZNF385C, G6PC1, PTGES3L-AARSD1,
RND2, AARSD1, RPL27, VAT1, IFI35, MIR2117, PTGES3L, HSD17B1, NAGLU, CNTD1, NBR2, COA3, WNK4, LINC00671, VPS25, AOC4P, PLEKHH3, AOC3, TUBG2, AOC2, CCR10, RAMP2-AS1, CNTNAP1, RAMP2, BECN1,
PSMC3IP, MLX, COASY, PSME3, TUBG1, EZH1, ARL4D, NBR1, CCDC200, TMEM106A, TSNARE1, DUSP14, OCLN, LHX1, C17orf78, DDX52, SLFN14, SNORD7, PEX12, SLFN12L, UNC45B, SLC35G3, RAD51D, NLE1, FNDC8,
KRTAP9-9, KRTAP9-4, KRTAP9-2, KRTAP1-5, KRTAP3-3, KRT40, KRTAP3-2, KRTAP3-1, SMARCE1, KRT222, KRT28, KRT27, KRT10, KRT39, KRT23, KRT26, KRT25, KRT20, KRT10-AS1, KRTAP4-4, KRTAP4-5, KRTAP4-2, KRTAP4-6, KRTAP4-3, KRTAP4-9,
KRTAP4-1, KRTAP4-7, KRTAP16-1, KRTAP17-1, KRT34, KRT37, KRT31, LOC100505782, RAD51L3-RFFL, RFFL, IKZF3, GRB7, ASB16, ASB16-AS1, HROB, ATXN7L3, RUNDC3A, FAM171A2, TMUB2, SLC25A39, GRN, FBXL20, UBTF, SOCS7, MEOX1,
PYY, EPOP, CCDC43, MEIOC, FZD2, GPATCH8, PLXDC1, BCO1, KRT38, TNS4, TOP2A, MSI2, ANGPT4, MSL1, CASC3, FAM153B, YWHAEP7, LINC00974, GHDC, HCRT, KCNH4, KAT2A, HSPB9, RAB5C, ACLY,
DHX58, RAI14, RUNDC1, MIR5010, RETREG3, CCL4, CCL3, AP2B1, CCL18, TAF15, CCL15, RASL10B, MMP28, PGBDF, CCL23, GAS2L2, CCL16, CCL5, HEATR9, LYZL6, SYNRG, TAF1L, GGNBP2, PIGW, ZNHIT3,
DHRS11, MRM1, MIR2909, KRTAP9-8, TMEM132E-DT, CCL8, CCL11, CCL2, SLFN5, ZNF830, LIG3, CCT6B, CCR7, KRTAP1-3, KRT24, KRT12, KRTAP4-8, KRTAP4-12, KRTAP9-1, KRT33A, SLC4A1, DBF4B, FN3K, FN3KRP, SPATA6,
LOC440434, STAT5B, CAVIN1, ATP6V0A1, STAT3, CCL15-CCL14, CCL14, RDM1, WDR35, LASP1, PHF21A, AATF, SPACA3, TMEM132E, SLFN11, AA06, CCL7, MED24, KRTAP4-11, ZNF750, METRNL, TLL2, STAT5A, LINC00910, TOPORS,
TZMP1, NDUFB6, RIGI, CCL1, SLFN12, CCL13, SLFN13, C16orf46, ENTPD1-AS1, CC2D2B, SRCIN1, MIR514A2, MIR514A3, TBCD, LOC390705, EXOSC3, TRMT10B, WFDC3, DNTTIP1, ACO1, KRTAP9-3, CER1, KRTAP1-1, ARHGAP23, KRT33B,
FAM95C, CMTM7, TBC1D3H, IGFBPL1, ALDH1B1, ZDHHC21, FAM201A, BRCA1, GOLGA6L4, KCNMA1, DCAF10, ANKRD18A, QTGAL, FAM66A, SLC25A51, KRTAP2-2, KRTAP2-3, UBE2Q2P16, SRPX, TADA2A, KRTAP2-4, PAPPA2, TBC1D3C, CCL4L2, CCL4L1,
F11-AS1, SLC44A5, MRGPRX1, KRTAP2-1, CDYL2, GOLGA2P7, LOC440300, TMPRSS4, LOC727924, MYO19, TMPRSS2, CCL3L1, CCL3L3, SH3GL2, RPL23AP82, AMDHD1, CNTNAP3, PCYT1B, SHB, NFIB, GATB, GSTM1, ERBB2, CMIP, DOCK1,
FREM1, GOLGA6L6, GOLGA8CP, DUSP22, NBEAP1, UPK3BL1, POLR2J2, LOC646214, RASA4, PGA3, LINC01242, SPDYE2, SPDYE2B, PGA4, HERC2P3
